MEIS1 (Meis homeobox 1)
Homo sapiens, ChEA3 tissue library, prostate

Content: genes co-expressed with the factor in samples of this tissue

Co-expressed genes (300):
ITGA1, SLC8A1, RUNX1T1, SYNPO2, RBPMS, NHSL2, COL4A3, SYNE1, PDE5A, COL14A1, DMD, GPRASP1, TCF4, PPP1R12B, COL4A4, BNC2, ZEB2, ESR1, CCDC80, MYLK, TNS1, SORBS1, RBMS3, TPM1, CLIP3,
PGR, TRANK1, WFDC1, FILIP1L, PBX1, CARINH, KCNMB1, TTLL3, LAMA4, STARD9, MYOCD, AOPEP, SETBP1, CSRP1, BOC, PIEZO2, FAT4, PCSK7, PREX2, LPP, TSHZ2, IRAG1, RORA, PALLD, TIMP3,
GTF2IRD2B, ARID1B, ARMCX4, SCN7A, SYTL4, BAZ2B, CEP68, ABCA8, DAAM2, TACC1, C1QTNF7, CFLAR, HIC1, CPED1, SHROOM4, NFASC, TRIM56, PARVA, ITIH5, SORBS2, ZBTB20, SLIT2, HSPB6, REV3L, ITGA9,
JAM2, PRRX1, IGF1, CRISPLD2, LDLRAD4, ANKRD44, VSTM4, LDB3, SULF1, PLA2R1, GPM6B, GTF2IRD2, CACNA1C, PNISR, TRIM38, ADCY5, ACACB, MAGI2, EDNRA, RP11-33B1.1, MYO1F, ATXN1, LARGE1, ADAM28, ZEB1,
SVIL, PCDH10, MYH11, MSRB3, EYA4, PTGIS, ANKRD36, PLCL1, ABI2, BCL2, ZNF483, SLC2A3, SPARCL1, KANK1, LRCH3, GSTM2, POLR2J3, CDC42EP3, SMG6, MPDZ, EYA1, PARD3B, MXRA5, MAPK10, RP11-9J18.1,
AHI1, SRD5A2, KIAA1755, HIF3A, CSPG4P12, MAML2, ALDH1A2, PLEKHH2, ADAM33, GOLGA8N, PCDH18, PHLDB1, C3orf70, ZNF814, AP000347.2, WTIP, SLMAP, PLEKHA5, CNN1, SLIT3, TPCN2, ECHDC2, ABCA6, DENND2B, NKD1,
NPIPB4, ADRA1A, NKTR, ALPK1, ACOT11, ZNF662, LHFPL6, N4BP2L2, ENOSF1, SSC5D, ACAP1, ICA1L, PLAGL1, CHD9, CGNL1, EGR1, RASGEF1B, TIAM2, MBD5, SLC27A1, ANK2, CARD8, ZNF333, AC009060.1, ELN,
MLYCD, PRKCB, EZH1, LRRC37A3, ITGA11, XAF1, SMTN, SNED1, CD93, HLF, RBFOX2, ZNF423, FMNL3, AC073333.1, CALD1, ZNF224, KDM5D, IGFBP5, FBXO32, APOL4, DLC1, KANK2, KLF2, AKAP13, ADCY2,
ACTG2, ENTPD1, INO80D, ATXN3, DACT1, ARHGAP10, SHPRH, TNRC6C, NPHP3, MAP1A, SFRP1, FRMD4A, ACTA2, WIPF1, CCN2, PDGFRB, FBLN1, ZMAT1, RASGRF2, THADA, CYBRD1, SPEG, ZNF331, HOOK3, RUFY3,
ZNF655, ARL17B, COL27A1, NTRK2, PDE7B, ZNF875, HHIP, PODN, FBN1, CHRDL1, DIO2, TAGLN, PRICKLE2, SMARCA2, FBXL7, PDGFRA, AL136097.1, ELMO1, RP11-174O3.3, NLRP1, SECISBP2, SMAD2, SCUBE3, CIITA, WDR27,
FOSB, SLC25A27, ZNF516, CC2D2A, NPIPB5, FAM153B, GSN, ZNF83, MACF1, KANSL3, TSHZ3, ADGRA2, MASP1, RP11-124L9.2, SPTBN1, PTCHD1, CLEC2D, KALRN, ZNF445, COL15A1, ITGA8, ABCA9, PER2, REL, PHYKPL,
TMEM106A, SATB1, DDX3P1, FNBP1, SPDYE16, CRMP1, DDX17, FAM153A, LRCH1, KLF8, UACA, ADAM22, AKNA, NFIA, CHST12, ZNF532, PLPP3, UBAP1L, EHBP1L1, MYO9A, CATSPER2, OGG1, ZFP36, HLA-DQA1, ZFP14
